Organism: Homo sapiens
Source: KEA3, PhosphoNetworks.rawKSI library
Content: substrates found on protein microarrays (PhosphoNetworks)

Substrates (66):
MAPK7, ZCCHC8, WDR45B, PTBP1, PHB2, SFMBT1, ZDHHC11, CSTF2T, ERAL1, MDM2, RIPK3, EXOSC7, OTUD7B, MLX, GADD45A, PRDM1, DRAM1, STK16, PRKACA, DNAJB2, PPP2R1A, CASS4, SOX30, NCBP2, BFAR,
NUP107, HLCS, MYL12B, PMS2P3, MAGEA12, HSFX1, CNOT6, CHEK2, NOL7, SOX10, MDM4, MYRF, MAGEB6, RPS6KA2, OLIG3, MAGEA9, NUP133, FGR, ETS2, BPNT1, NFATC4, TAF6, VAMP4, HNRNPK, PPP1R13L,
MTA1, GPBP1L1, H2BC15, RUNX1T1, CXXC1, CSNK1G2, ABI2, CSRP3, KCNIP1, SRSF1, MDFI, ERCC6L, DAZAP1, RBM46, ORC1, ZIC4

Kinase: SRPK1 (SRSF protein kinase 1)
